Organism: Canis lupus familiaris
Source: Gene Ontology annotations
Aspect: biological process
Evidence codes: IEA electronic annotation; ISS sequence or structural similarity

Genes annotated directly (1):
- SOX9 (SRY-box transcription factor 9): involved in, ISS

Genes annotated directly: involved in, IEA (12):
- DLK1 (delta like non-canonical Notch ligand 1)
- SMAD6 (SMAD family member 6)
- LRP4 (LDL receptor related protein 4)
- BMP3 (bone morphogenetic protein 3)
- SMAD7 (SMAD family member 7)
- CHSY1 (chondroitin sulfate synthase 1)
- ACVR1B (activin A receptor type 1B)
- NOTCH1 (notch receptor 1)
- SFRP1 (secreted frizzled related protein 1)
- TMEM53 (transmembrane protein 53)
- HIF1A (hypoxia inducible factor 1 subunit alpha)
- KREMEN1 (kringle containing transmembrane protein 1)

Further genes annotated to more specific terms (10):
ECM1 AHSG FGF23 GREM1 BCOR RFLNA PTK2B SRGN CCR1 RFLNB

GO term: negative regulation of ossification
Any process that stops, prevents, or reduces the frequency, rate or extent of ossification, the formation of bone or of a bony substance or the conversion of fibrous tissue or of cartilage into bone or a bony substance.
Identifier: GO:0030279
Synonyms: down regulation of ossification; down-regulation of ossification; downregulation of ossification; negative regulation of bone biosynthesis; negative regulation of bone formation
Parent terms: is a regulation of ossification; is a negative regulation of multicellular organismal process
Regulates: negatively regulates ossification
Child terms with annotated genes: negative regulation of bone mineralization (10)
